Organism: Homo sapiens
Source: Enrichr library Rummagene signatures
Set type: gene sets mined from supplementary tables of open-access papers
Resource: https://rummagene.com/

Labelled up (176):
CENPE, CDK6, PTPRG, LRRC17, NUP205, PTDSS2, ESCO2, IFT88, PGR, LUC7L, MKX, PTPRS, GPT, KCNMA1, RASL11B, LRP8, DLG2, SPOCK1, ZBED6, ADGRB2, CACHD1, SMC4, CDH2, TMPRSS11E, ADIPOR2,
E2F8, FUS, ARHGEF28, INSR, NEDD9, PRKAR2B, ADAMTS3, SGO2, ABAT, XPO1, EPM2AIP1, ENTREP1, HS3ST5, COLGALT2, DLG5, TRHDE, LRRN2, FSTL1, INHA, ADCY6, DYSF, INSRR, CKAP5, PLEKHA5, COL4A4,
GRIK2, GADD45G, CDC45, STK11IP, CIT, ARFGEF1, QSOX2, SORL1, ZNF605, ARHGAP11A, ZNF536, MIGA2, MAGI1, PLEKHH1, COLQ, FDXR, WDR19, TOP2A, MYO7A, ELOVL6, MSMO1, LARGE2, PPP1R9A, RNF128, AMIGO2,
ZNF880, CDCA2, PLXNB2, SYNE1, LRRK1, CTNNAL1, SPICE1, RLF, SCD, FST, FSHR, ZC2HC1B, KIF14, FLRT2, NPNT, FNDC3B, CHRNA2, DYNC2H1, BMPR1A, CEP72, KIAA1549, NAA16, CROCC, SIMC1, LIPG,
SUPV3L1, MIS18BP1, PHIP, ITGA6, RHOBTB1, GLB1L, BUB1, DDX51, MKI67, MGARP, OBSL1, ZNF653, PRKAA2, CDK5RAP2, NOSTRIN, ACVR2B, MAPK15, CDR2, PHEX, ANAPC5, ADM, SHANK1, ST3GAL4, LRRC8D, ANO4,
MTR, TMEM245, ITPR2, NSD2, PTPRM, GLG1, TNKS, CDK1, PHF8, VN1R4, PRIMPOL, ARMC10, CLSTN2, PGM2, MTUS2, CHTF18, CARMIL1, MAPK8IP1, SCML2, PTPRT, EDIL3, PATJ, ANK2, ABCC5, DNAJC27,
TLL2, MAN1A1, TUT4, HKDC1, FAN1, TRRAP, FBXL20, ARHGAP21, MFHAS1, SORT1, LNX2, PPP3CC, NTRK1, ADGRL4, AFF2, TRIB2, BUB1B, ADAMTSL2, FGF13, EML5, ZNF202, LRP5, B3GNT3, SYNE2, CDC7,
ATP1A3

Set: PMC5994657-40781 2018 171 MOESM1 ESM.xls-Up-regulated In Luteal-Gene Symbole
Study: PMC5994657
